Factor: NKX2-1 (NK2 homeobox 1) (part 4 of 6)
Species: Homo sapiens
Database: GTRD 20.06
Method: at least one ChIP-seq meta-cluster of the factor in the promoter, -1000 to +100 bp from the transcription start site

Bound genes, continued:
GTF2A1, GTF2A1-AS1, GTF2A2, GTF2B, GTF2E1, GTF2E2, GTF2F1, GTF2F2, GTF2H1, GTF2H3, GTF2H4, GTF2I, GTF2I-AS1, GTF2IP11, GTF2IP12, GTF2IP4, GTF2IP9, GTF2IRD1, GTF2IRD1P1, GTF3C1, GTF3C2, GTF3C2-AS2, GTF3C3, GTF3C4, GTF3C5,
GTF3C6, GTPBP1, GTPBP2, GTPBP3, GTPBP4, GTPBP8, GUCA2A, GUCD1, GUCY1B1, GUCY1B2, GUF1, GUK1, GULP1, GUSB, GUSBP1, GUSBP11, GUSBP2, GUSBP5, GVQW3, GXYLT1, GXYLT2, GYG1, GYG2, GYG2P2, GYS1,
GZF1, GZMM, H1-2, H1-3, H2AC10P, H2AC11, H2AC12, H2AC14, H2AC15, H2AC16, H2AC17, H2AC20, H2AC21, H2AC4, H2AC6, H2AJ, H2AL3, H2AX, H2AZ1, H2AZ2, H2AZ2-DT, H2AZP7, H2BC10, H2BC12, H2BC14,
H2BC15, H2BC16P, H2BC17, H2BC20P, H2BC21, H2BC27P, H2BC4, H2BC5, H2BC6, H3-3A, H3-3B, H3C10, H3C11, H3C12, H3C13, H3C6, H3C8, H3C9P, H3P1, H3P25, H3P3, H3P9, H4C1, H4C12, H4C13,
H4C16, H4C2, H4C3, H4C4, H4C5, H4C6, H4C8, HAAO, HABP2, HACD2, HACE1, HACL1, HADHA, HADHB, HAGH, HAGHL, HAGLR, HAL, HAND1, HAPLN1, HAPSTR1, HARS1, HARS2, HAS2-AS1, HAS3,
HAT1, HAUS4, HAUS5, HAUS5-DT, HAUS8, HAVCR1, HAVCR2, HAX1, HBP1, HBS1L, HCAR1, HCCS, HCCS-DT, HCFC1R1, HCFC2, HCG15, HCG18, HCG20, HCG22, HCG25, HCG27, HCN1, HCN2, HCN3, HCP5,
HDAC1, HDAC10, HDAC4, HDAC4-AS1, HDAC5, HDAC6, HDAC7, HDAC8, HDAC9, HDDC2, HDGF, HDGFL2, HDHD5, HDHD5-AS1, HDIP1, HDLBP, HDX, HEATR1, HEATR5A, HEATR5A-DT, HEATR5B, HEATR6, HEBP2, HECA, HECTD1,
HECTD2, HECTD3, HECTD4, HECW1, HECW2, HEG1, HELLS, HELQ, HELZ, HEMK1, HEMK2, HEPACAM2, HEPH, HERC1, HERC3, HERC4, HERC5, HERPUD1, HERPUD2, HERPUD2-AS1, HES1, HES4, HES5, HES6, HES7,
HEXA, HEXA-AS1, HEXB, HEXIM1, HEXIM2, HEXIM2-AS2, HEY1, HEY2, HFM1, HGH1, HGS, HGSNAT, HHAT, HHEX, HHIP, HHIPL2, HHLA2, HIBADH, HIBCH, HID1, HIF1A, HIF1A-AS3, HIF1AN, HIGD1A, HIGD1AP13,
HIGD2A, HIGD2B, HIKESHI, HILPDA, HILPDA-AS1, HINFP, HINT1, HINT2, HINT3, HIP1, HIP1R, HIPK1, HIPK1-AS1, HIPK2, HIPK3, HIRA, HIRIP3, HISLA, HIST1H3B, HIST1H3C, HIVEP1, HIVEP3, HJURP, HJV, HK1,
HK2, HK2-DT, HK3, HLA-A, HLA-C, HLA-DMA, HLA-DOB, HLA-DPA1, HLA-DQB2, HLA-E, HLA-F, HLA-F-AS1, HLA-G, HLA-V, HLTF, HM13, HM13-AS1, HM13-IT1, HMBOX1, HMBS, HMCES, HMCN1, HMG20A, HMG20B, HMGA1,
HMGA2, HMGA2-AS1, HMGB1, HMGB1P36, HMGB1P50, HMGB2, HMGB3P22, HMGCL, HMGCR, HMGCS1, HMGN1, HMGN2, HMGN3, HMGN4, HMGN5, HMGXB3, HMGXB4, HMMR, HMOX1, HMOX2, HNF1A-AS1, HNF4G, HNMT, HNRNPA0, HNRNPA1,
HNRNPA2B1, HNRNPAB, HNRNPC, HNRNPCP9, HNRNPD, HNRNPF, HNRNPH2, HNRNPH3, HNRNPK, HNRNPL, HNRNPLL, HNRNPM, HNRNPR, HNRNPU, HNRNPUL1, HNRNPUL2, HNRNPUL2-BSCL2, HOMER1, HOMER2, HOMEZ, HOOK1, HOOK2, HOOK3, HOPX, HOTAIRM1,
HOXA1, HOXA10-AS, HOXA13, HOXA4, HOXA5, HOXA6, HOXA9, HOXB3, HOXB5, HOXB6, HOXB7, HOXB9, HOXC-AS2, HOXC10, HOXC13, HOXC4, HOXC5, HOXD1, HOXD11, HOXD3, HP1BP3, HPCA, HPCAL1, HPCAL4, HPDL,
HPF1, HPS1, HPS3, HPS4, HPS5, HPSE, HPX, HRAS, HRCT1, HRH1, HROB, HS1BP3, HS1BP3-IT1, HS2ST1, HS3ST3B1, HS6ST2, hsa-mir-423, HSBP1, HSCB, HSD11B1L, HSD17B1-AS1, HSD17B10, HSD17B11, HSD17B12, HSD17B14,
HSD17B3, HSD17B4, HSD17B6, HSD17B7, HSD3B7, HSD52, HSDL2, HSF1, HSF2, HSF4, HSP90AB1, HSP90B1, HSPA13, HSPA1A, HSPA1B, HSPA1L, HSPA2, HSPA2-AS1, HSPA4, HSPA6, HSPA8, HSPA9, HSPB1, HSPB6, HSPB8,
HSPBAP1, HSPBP1, HSPD1, HSPE1, HSPE1-MOB4, HSPE1P28, HSPG2, HSPH1, HTD2, HTR1A, HTR2B, HTR3A, HTRA2, HTT-AS, HUS1, HUWE1, HVCN1, HYAL4, HYCC1, HYCC2, HYI, HYKK, HYLS1, HYOU1, HYPK,
IARS1, IARS2, IBA57, IBA57-DT, IBTK, ICA1, ICA1L, ICAM1, ICAM3, ICAM4, ICE1, ICE2, ID1, ID2, ID2-AS1, ID3, ID4, IDE, IDH1, IDH1-AS1, IDH3A, IDH3G, IDI1, IDI2-AS1, IDO2,
IDS, IDUA, IER2, IER3, IER3IP1, IER5, IER5L, IFFO2, IFI16, IFI27L1, IFI27L2, IFI30, IFI6, IFIH1, IFIT2, IFIT3, IFITM10, IFITM3, IFITM4P, IFNAR1, IFNAR2, IFNGR1, IFRD1, IFRD2, IFT122,
IFT140, IFT172, IFT20, IFT22, IFT27, IFT38, IFT43, IFT46, IFT52, IFT54, IFT56, IFT57, IFT70B, IFT74, IFT74-AS1, IFT80, IFTAP, IGF1, IGF1R, IGF2BP2, IGF2BP3, IGF2R, IGFBP3, IGFBP5, IGFBP6,
IGFL2, IGFL4, IGFLR1, IGHV3-35, IGHV3-76, IGLV1-51, IGLV3-21, IGLV4-69, IGLV9-49, IGSF21, IGSF22, IGSF3, IGSF5, IGSF8, IGSF9, IGSF9B, IK, IKBIP, IKBKB, IKBKB-DT, IKBKE, IKBKG, IKZF2, IKZF4, IKZF5,
IL10RB, IL11RA, IL12A, IL13RA1, IL15, IL15RA, IL17B, IL17C, IL17RA, IL17RC, IL18R1, IL18RAP, IL19, IL1A, IL1B, IL1R1, IL1RAP, IL2, IL20, IL20RA, IL20RB, IL21-AS1, IL21R, IL22RA1, IL23A,
IL23R, IL31RA, IL33R, IL34, IL36R, IL36RN, IL4I1, IL4R, IL5, IL5RA, IL6, IL6-AS1, IL6R, IL6ST, IL6ST-DT, IL7, ILDR2, ILF2, ILF3, ILF3-DT, ILK, ILKAP, ILRUN, ILRUN-AS1, IMMP1L,
IMMT, IMP3, IMP4, IMPA1, IMPA2, IMPDH1, IMPDH1P10, IMPG1, INA, INAFM1, INAVA, INCENP, ING1, ING3, ING4, ING5, INHA, INHBA, INIP, INKA1, INKA2, INO80, INO80B, INO80B-WBP1, INO80C,
INO80D, INO80E, INPP1, INPP4A, INPP4B, INPP5A, INPP5B, INPP5D, INPP5F, INPP5J, INPP5K, INPPL1, INSIG2, INSM1, INSM2, INSR, INSYN2B, INTS1, INTS10, INTS11, INTS12, INTS13, INTS14, INTS2, INTS3,
INTS4, INTS5, INTS6, INTS6-AS1, INTS6L, INTS6L-AS1, INTS7, INTS8, INTS9, INTU, INVS, IP6K1, IPCEF1, IPO11, IPO13, IPO4, IPO5, IPO7, IPO8, IPO9, IPPK, IQANK1, IQCB1, IQCC, IQCE,
IQCH, IQCH-AS1, IQCK, IQCM, IQCN, IQGAP2, IQGAP3, IQSEC2, IRAG1, IRAG1-AS1, IRAK4, IREB2, IRF1, IRF2, IRF2-DT, IRF2BP1, IRF2BP2, IRF2BPL, IRF3, IRF6, IRF7, IRF9, IRGQ, IRS1, IRS2,
IRX2, IRX3, IRX5, ISCA1, ISCA2, ISCU, ISG15, ISG20, ISG20L2, ISL2, ISLR2, ISM1, ISOC1, ISOC2, IST1, ISY1, ISY1-RAB43, ISYNA1, ITCH, ITFG1, ITFG2, ITFG2-AS1, ITGA1, ITGA10, ITGA3,
ITGA5, ITGA6, ITGA7, ITGA9-AS1, ITGAE, ITGAV, ITGB1, ITGB1-DT, ITGB1BP1, ITGB2, ITGB3BP, ITGB4, ITGB5, ITGB8, ITIH1, ITIH4, ITIH4-AS1, ITM2C, ITPA, ITPKA, ITPKC, ITPR1, ITPR1-DT, ITPR2, ITPRID1,
ITPRID2, ITPRIP, ITPRIPL2, ITSN1, IVD, IVL, IVNS1ABP, IWS1, IYD, IZUMO4, JADE1, JADE2, JAG1, JAGN1, JAK1, JAKMIP1, JAKMIP1-DT, JAKMIP2, JAKMIP2-AS1, JAML, JARID2, JARID2-AS1, JCAD, JCADP1, JHY,
JMJD1C, JMJD1C-AS1, JMJD4, JMJD7, JMJD7-PLA2G4B, JMJD8, JOSD1, JOSD2, JPH1, JPH3, JPT2, JPX, JRK, JSRP1, JTB, JTB-DT, JUN, JUNB, JUND, JUP, KALRN, KANK1, KANK1-AS1, KANK3, KANK4,
KANSL1, KANSL1-AS1, KANSL1L, KANSL2, KANSL3, KARS1, KAT5, KAT6A, KAT6B, KAT7, KAT8, KATNAL1, KATNAL2, KATNB1, KATNBL1, KATNBL1P5, KATNIP, KAZN, KBTBD11, KBTBD11-OT1, KBTBD2, KBTBD3, KBTBD6, KBTBD6-DT, KBTBD7,
KBTBD8, KCNA1, KCNAB1, KCNAB2, KCNAB3, KCNB1, KCNC1, KCNC2, KCNC3, KCND1, KCND2, KCNF1, KCNG3, KCNH2, KCNH3, KCNH4, KCNH7-AS1, KCNIP2, KCNIP2-AS1, KCNIP4, KCNJ10, KCNJ11, KCNJ5-AS1, KCNK1, KCNK10,
KCNK3, KCNK7, KCNMB2, KCNMB3, KCNN2, KCNN3, KCNN4, KCNRG, KCNT2, KCNV1, KCP, KCTD1, KCTD10, KCTD12, KCTD13, KCTD14, KCTD15, KCTD16, KCTD18, KCTD2, KCTD20, KCTD21, KCTD3, KCTD5, KCTD7,
KCTD9, KDELR2, KDF1, KDM1A, KDM1B, KDM2A, KDM2B, KDM3A, KDM3B, KDM4A, KDM4B, KDM4C, KDM4D, KDM5A, KDM5B, KDM5C, KDM5D, KDM6A, KDM6B, KDM7A, KDM8, KDSR, KGD4, KHDC4, KHDRBS1,
KHDRBS2, KHDRBS3, KHNYN, KHSRP, KIAA0087, KIAA0232, KIAA0319, KIAA0319L, KIAA0513, KIAA0586, KIAA0753, KIAA0825, KIAA0930, KIAA1217, KIAA1586, KIAA1614, KIAA1671, KIAA1671-AS1, KIAA2013, KIDINS220, KIF11, KIF12, KIF13A, KIF14, KIF16B,
KIF18A, KIF18B, KIF1A, KIF1B, KIF20A, KIF20B, KIF21A, KIF22, KIF23, KIF23-AS1, KIF25, KIF26A, KIF27, KIF2A, KIF2C, KIF3A, KIF3B, KIF5C, KIF6, KIF7, KIF9, KIFAP3, KIFBP, KIFC1, KIFC2,
KIFC3, KIN, KITLG, KIZ, KLC1, KLF10, KLF11, KLF13, KLF16, KLF2, KLF2-DT, KLF3, KLF4, KLF4P1, KLF5, KLF6, KLF7, KLF8, KLHDC10, KLHDC2, KLHDC3, KLHDC4, KLHDC7A, KLHDC9, KLHL12,
KLHL13, KLHL18, KLHL2, KLHL20, KLHL21, KLHL22, KLHL24, KLHL25P1, KLHL26, KLHL27, KLHL28, KLHL29, KLHL32, KLHL36, KLHL41, KLHL5, KLHL6-AS1, KLHL7, KLHL8, KLK1, KLK11, KLK12, KLK15, KLK6, KLKB1,
KLKP1, KLLN, KLRC1, KLRC2, KLRC3, KLRD1, KLRG1, KLRK1, KMT2A, KMT2C, KMT2D, KMT2E, KMT5A, KMT5B, KMT5C, KNL1, KNOP1, KNSTRN, KPNA1, KPNA2, KPNA3, KPNA4, KPNA5, KPNA6, KPNA7,
KPNB1, KPNB1-DT, KPTN, KRABD5, KRAS, KRCC1, KREMEN1, KRI1, KRIT1, KRR1, KRT12, KRT13, KRT15, KRT16, KRT16P3, KRT17, KRT18, KRT18P46, KRT18P57, KRT19, KRT4, KRT40, KRT5, KRT7, KRT7-AS,
KRT78, KRT8, KRT80, KRT85, KRT8P52, KRTAP12-1, KRTAP13-2, KRTAP17-1, KRTAP19-3, KRTAP2-3, KRTAP2-4, KRTAP3-1, KRTAP3-3, KRTAP4-6, KRTAP4-7, KRTAP4-9, KRTAP5-14P, KRTAP5-3, KRTAP5-AS1, KRTCAP2, KRTDAP, KSR1, KSR2, KTI12, KTN1,
KXD1, KY, KYAT1, KYAT3, KYNU, L2HGDH, L3MBTL1, L3MBTL2, L3MBTL3, LACTB2, LACTB2-AS1, LAD1, LAMA2, LAMA3, LAMA4, LAMB3, LAMB4, LAMC1, LAMC2, LAMP1, LAMP2, LAMP3, LAMTOR1, LAMTOR2, LAMTOR3,
LAMTOR4, LAMTOR5, LAMTOR5-AS1, LANCL1, LANCL2, LAP3, LAPTM4B, LARGE1, LARP1, LARP1B, LARP4, LARP4B, LARP7, LARS1, LARS2, LAS1L, LASP1, LAT2, LATS1, LAX1, LBH, LBHD1, LBR, LBX2, LCDR,
LCK, LCLAT1, LCMT1, LCMT1-AS1, LCMT2, LCN15, LCN2, LCOR, LCORL, LCP2, LDAF1, LDAH, LDB1, LDB3, LDC1P, LDHA, LDHB, LDLR, LDLRAD4, LDLRAP1, LEKR1, LEMD1, LEMD1-AS1, LEMD2, LEMD3,
LENEP, LENG1, LENG8, LENG8-AS1, LENG9, LEO1, LEPR, LEPROT, LERFS, LETM2, LETMD1, LFNG, LGALS1, LGALS3, LGALS3BP, LGALS4, LGALS8, LGALSL, LGI4, LGMN, LGR4, LGR5, LGR6, LGSN, LHB,
LHFPL2, LHFPL5, LHX1, LHX2, LHX6, LHX9, LIAS, LIAT1, LIFR, LIG1, LIG4, LIMA1, LIMCH1, LIMD1, LIMK1, LIMK2, LIMS1, LIMS1-AS1, LIN28B, LIN37, LIN52, LIN54, LIN7C, LIN9, LINC-PINT,
LINC00051, LINC00052, LINC00240, LINC00242, LINC00254, LINC00276, LINC00293, LINC00297, LINC00303, LINC00310, LINC00330, LINC00339, LINC00365, LINC00457, LINC00460, LINC00466, LINC00467, LINC00471, LINC00484, LINC00501, LINC00513, LINC00515, LINC00543, LINC00561, LINC00570,
LINC00574, LINC00589, LINC00607, LINC00612, LINC00616, LINC00619, LINC00629, LINC00632, LINC00635, LINC00642, LINC00652, LINC00662, LINC00664, LINC00665, LINC00667, LINC00680, LINC00687, LINC00706, LINC00707, LINC00851, LINC00853, LINC00857, LINC00862, LINC00863, LINC00867,
LINC00869, LINC00877, LINC00881, LINC00886, LINC00896, LINC00898, LINC00908, LINC00910, LINC00921, LINC00922, LINC00926, LINC00957, LINC00964, LINC00967, LINC00970, LINC00971, LINC00973, LINC00993, LINC01003, LINC01010, LINC01011, LINC01013, LINC01074, LINC01089, LINC01091,
LINC01098, LINC01101, LINC01108, LINC01111, LINC01115, LINC01126, LINC01132, LINC01134, LINC01145, LINC01149, LINC01159, LINC01168, LINC01194, LINC01206, LINC01215, LINC01224, LINC01227, LINC01260, LINC01271, LINC01275, LINC01278, LINC01280, LINC01291, LINC01293, LINC01315,
LINC01322, LINC01332, LINC01347, LINC01348, LINC01353, LINC01362, LINC01392, LINC01399, LINC01402, LINC01409, LINC01416, LINC01426, LINC01431, LINC01444, LINC01460, LINC01465, LINC01470, LINC01483, LINC01498, LINC01503, LINC01504, LINC01506, LINC01508, LINC01511, LINC01513,
LINC01518, LINC01526, LINC01549, LINC01550, LINC01551, LINC01555, LINC01559, LINC01562, LINC01565, LINC01569, LINC01572, LINC01581, LINC01586, LINC01600, LINC01607, LINC01609, LINC01619, LINC01623, LINC01625, LINC01629, LINC01634, LINC01635, LINC01637, LINC01664, LINC01671,
LINC01679, LINC01686, LINC01730, LINC01767, LINC01770, LINC01775, LINC01778, LINC01780, LINC01806, LINC01823, LINC01825, LINC01843, LINC01844, LINC01849, LINC01852, LINC01876, LINC01877, LINC01890, LINC01904, LINC01910, LINC01915, LINC01923, LINC01931, LINC01960, LINC01962,
LINC01970, LINC01972, LINC01973, LINC01978, LINC01987, LINC01990, LINC02009, LINC02014, LINC02015, LINC02018, LINC02023, LINC02024, LINC02026, LINC02028, LINC02029, LINC02042, LINC02044, LINC02048, LINC02056, LINC02068, LINC02090, LINC02098, LINC02118, LINC02122, LINC02140,
LINC02159, LINC02168, LINC02192, LINC02193, LINC02202, LINC02210, LINC02226, LINC02236, LINC02241, LINC02248, LINC02257, LINC02265, LINC02272, LINC02274, LINC02280, LINC02284, LINC02288, LINC02321, LINC02324, LINC02328, LINC02331, LINC02343, LINC02346, LINC02356, LINC02366,
LINC02371, LINC02387, LINC02401, LINC02408, LINC02410, LINC02443, LINC02449, LINC02453, LINC02454, LINC02458, LINC02473, LINC02482, LINC02498, LINC02509, LINC02511, LINC02532, LINC02537, LINC02541, LINC02547, LINC02552, LINC02569, LINC02577, LINC02579, LINC02608, LINC02611,
LINC02613, LINC02614, LINC02615, LINC02643, LINC02684, LINC02691, LINC02709, LINC02724, LINC02733, LINC02739, LINC02742, LINC02747, LINC02749, LINC02751, LINC02752, LINC02762, LINC02763, LINC02764, LINC02766, LINC02777, LINC02815, LINC02817, LINC02831, LINC02833, LINC02843,
LINC02844, LINC02846, LINC02848, LINC02851, LINC02862, LINC02863, LINC02869, LINC02875, LINC02880, LINC02882, LINC02889, LINC02893, LINC02897, LINC02901, LINC02915, LINC02945, LINC02950, LINC02955, LINC02961, LINC02963, LINC02971, LINC02980, LINC02981, LINC02982, LINC02984,
LINC02985, LINC02987, LINC02991, LINC02997, LINC03002, LINC03007, LINC03008, LINC03009, LINC03011, LINC03017, LINC03033, LINC03040, LINC03043, LINC03050, LINC03064, LINC03065, LINC03100, LINC03146, LINC03227, LINS1, LIPA, LIPC, LIPG, LIPH, LIPT1,
LIPT2, LIPT2-AS1, LITAF, LIX1L, LIX1L-AS1, LL0XNC01-250H12.3, LLGL2, LLPH, LLPH-DT, LMAN1, LMAN1L, LMAN2, LMAN2L, LMBR1, LMBR1L, LMBRD1, LMBRD2, LMCD1, LMF1, LMF2, LMLN, LMNA, LMNB1, LMNB1-DT, LMNB2,
LMO3, LMO4, LMO7, LMOD1, LMTK1, LMTK2, LNC-LBCS, LNCATV, LNCMB1, LNP1, LNPEP, LNPK, LNX1, LNX1-AS2, LNX2, LOC100128093, LOC100129434, LOC100129589, LOC100130612, LOC100130731, LOC100130801, LOC100131496, LOC100287355, LOC100287808, LOC100288416,
LOC100288637, LOC100419318, LOC100419700, LOC100419928, LOC100420323, LOC100420385, LOC100420647, LOC100420864, LOC100421093, LOC100421116, LOC100421259, LOC100421622, LOC100422300, LOC100422399, LOC100422549, LOC100422687, LOC100506235, LOC100506405, LOC100506937, LOC100507053, LOC100507250, LOC100652758, LOC100996437, LOC101060067, LOC101926907,
LOC101926908, LOC101927018, LOC101927143, LOC101927253, LOC101927259, LOC101927413, LOC101927495, LOC101927557, LOC101927572, LOC101927588, LOC101927609, LOC101927661, LOC101927687, LOC101927702, LOC101927822, LOC101927847, LOC101927879, LOC101927896, LOC101927993, LOC101928008, LOC101928053, LOC101928093, LOC101928525, LOC101928565, LOC101928596,
LOC101928733, LOC101928819, LOC101928924, LOC101928994, LOC101929104, LOC101929106, LOC101929372, LOC101929408, LOC101929566, LOC101929609, LOC101929657, LOC101929698, LOC101929718, LOC101930276, LOC102606466, LOC102723305, LOC102723324, LOC102723670, LOC102723834, LOC102724023, LOC102724087, LOC102724624, LOC105274304, LOC105369147, LOC105369167,
LOC105369187, LOC105369329, LOC105369558, LOC105369728, LOC105369885, LOC105369908, LOC105370047, LOC105370532, LOC105370777, LOC105370792, LOC105370921, LOC105370941, LOC105371083, LOC105371200, LOC105371240, LOC105371430, LOC105371773, LOC105371956, LOC105372143, LOC105372165, LOC105372173, LOC105372295, LOC105372430, LOC105372480, LOC105372710,
LOC105372725, LOC105372988, LOC105373346, LOC105373373, LOC105373418, LOC105373496, LOC105373888, LOC105374308, LOC105374428, LOC105374655, LOC105374768, LOC105374780, LOC105374971, LOC105375341, LOC105375344, LOC105375448, LOC105375743, LOC105375971, LOC105375977, LOC105376034, LOC105377134, LOC105377329, LOC105377489, LOC105378305, LOC105378933,
LOC105379230, LOC107984643, LOC107984948, LOC107985579, LOC107986277, LOC107986448, LOC107986453, LOC107986951, LOC112268136, LOC117779438, LOC122526780, LOC124900175, LOC124900181, LOC124900193, LOC124900246, LOC124900256, LOC124900257, LOC124900268, LOC124900275, LOC124900307, LOC124900316, LOC124900339, LOC124900364, LOC124900372, LOC124900375,
LOC124900399, LOC124900402, LOC124900414, LOC124900476, LOC124900490, LOC124900526, LOC124900536, LOC124900560, LOC124900637, LOC124900883, LOC124900886, LOC124901355, LOC124901405, LOC124901449, LOC124901507, LOC124901861, LOC124901990, LOC124902013, LOC124902062, LOC124902101, LOC124902280, LOC124902453, LOC124902542, LOC124902629, LOC124902769,
LOC124902860, LOC124903031, LOC124903074, LOC124903398, LOC124903523, LOC124903587, LOC124903750, LOC124903931, LOC124903956, LOC124904039, LOC124904048, LOC124904151, LOC124904154, LOC124904403, LOC124904441, LOC124904535, LOC124904634, LOC124904686, LOC124904795, LOC124904806, LOC124904890, LOC124904917, LOC124905013, LOC124905119, LOC124905134,
LOC124905170, LOC124905716, LOC124906140, LOC124906145, LOC124906209, LOC124906345, LOC124906892, LOC124907913, LOC127814295, LOC284788, LOC284798, LOC388282, LOC389602, LOC390332, LOC400622, LOC401703, LOC613206, LOC645266, LOC645482, LOC646012, LOC646804, LOC730098, LOC730338, LOC730668, LOC93429,
LOH12CR2, LONP1, LONP2, LONRF1, LONRF3, LOX, LOXL1, LOXL1-AS1, LOXL2, LPCAT2, LPCAT3, LPCAT4, LPIN1, LPIN2, LPIN3, LPP, LPXN, LRATD1, LRATD2, LRBA, LRCH3, LRCH4, LRFN4, LRGUK, LRIF1,
LRIG1, LRIG2, LRIG2-DT, LRIG3, LRMDA, LRP1, LRP10, LRP11-AS1, LRP12, LRP3, LRP4-AS1, LRP5, LRPPRC, LRR1, LRRC1, LRRC14, LRRC15, LRRC17, LRRC2-AS1, LRRC20, LRRC23, LRRC27, LRRC28, LRRC34, LRRC36,
LRRC37A3, LRRC37A5P, LRRC37B, LRRC4, LRRC40, LRRC41, LRRC43, LRRC45, LRRC46, LRRC47, LRRC49, LRRC4C, LRRC51, LRRC52, LRRC52-AS1, LRRC56, LRRC59, LRRC7, LRRC71, LRRC75A, LRRC78P, LRRC8A, LRRC8B, LRRC8C, LRRC8D,
LRRC8E, LRRCC1, LRRD1, LRRFIP1, LRRFIP2, LRRIQ1, LRRIQ3, LRRK1, LRRN3, LRRN4, LRRTM2, LRSAM1, LSAMP, LSG1, LSM10, LSM11, LSM12, LSM2, LSM4, LSM5, LSM6, LSM8, LSMEM1, LSP1, LSR,
LTA4H, LTAP1, LTB4R2, LTBP1, LTBP2, LTBP3, LTBP4, LTBR, LTC4S, LTK, LTN1, LTO1, LTV1, LUADT1, LUC7L, LUC7L2, LUC7L3, LUCAT1, LUM, LURAP1, LURAP1L-AS1, LUZP1, LXN, LY6D, LY6G5C,
LY6K, LY6S-AS1, LY9, LY96, LYLDT1, LYN, LYPD1, LYPD5, LYPD6, LYPD6B, LYPLA1, LYPLA2, LYRM1, LYRM4, LYRM7, LYSET, LYSMD1, LYSMD2, LYSMD3, LYSMD4, LYST, LYZL4, LZIC, LZTFL1, LZTS2,
M6PR, MAB21L3, MAB21L4, MACC1, MACC1-AS1, MACF1, MACIR, MACO1, MACROD1, MACROD2, MACROH2A2, MAD1L1, MAD2L1, MAD2L1BP, MADD, MADD-AS1, MAEA, MAF, MAF1, MAFA, MAFB, MAFF, MAFG, MAFK, MAG,
MAGED1, MAGED2, MAGEF1, MAGEH1, MAGI1, MAGI3, MAGIX, MAGOH, MAGOH-DT, MAGOHB, MAHAC, MAIP1, MAK16, MAL2, MALAT1, MALL, MALSU1, MALT1, MAMDC2-AS1, MAML1, MAML2, MAML3, MAMLD1, MAN1A2, MAN2A1,
MAN2B1, MAN2C1, MANBA, MANBAL, MANCR, MANF, MANSC4, MAOA, MAP1A, MAP1LC3A, MAP1LC3B, MAP1LC3C, MAP1S, MAP2, MAP2K2, MAP2K3, MAP2K4P1, MAP2K5, MAP2K5-DT, MAP2K6, MAP2K7, MAP3K11, MAP3K12, MAP3K13, MAP3K14,
MAP3K19, MAP3K20, MAP3K21, MAP3K3, MAP3K4-AS1, MAP3K5, MAP3K5-AS1, MAP3K6, MAP3K7, MAP3K7CL, MAP3K8, MAP3K9, MAP3K9-DT, MAP4, MAP4K1, MAP4K1-AS1, MAP4K3, MAP4K3-DT, MAP4K4, MAP6, MAP6D1, MAP7, MAP7-AS1, MAP7D1, MAP7D3,
MAP9, MAPDA, MAPK1, MAPK10, MAPK12, MAPK13, MAPK14, MAPK1IP1L, MAPK3, MAPK4, MAPK6, MAPK6-DT, MAPK7, MAPK8, MAPK8IP1, MAPK8IP3, MAPKAP1, MAPKAPK5, MAPKAPK5-AS1, MAPKBP1, MAPRE1, MAPRE2, MAPRE3, MAPT, MARCHF1,
MARCHF2, MARCHF3, MARCHF4, MARCHF5, MARCHF6, MARCHF6-DT, MARCHF7, MARCHF8, MARCHF9, MARCKS, MARCOL, MARF1, MARK1, MARK2, MARK4, MARS1, MARVELD2, MARVELD3, MASCRNA, MAST1, MAST2, MAST4, MASTL, MAT2A, MAT2B,
MATCAP1, MATCAP2, MATN1-AS1, MATN2, MATR3, MAU2, MAX, MAZ, MB, MB21D2, MBD1, MBD2, MBD3, MBD4, MBD5, MBD6, MBIP, MBL1P, MBLAC1, MBNL1, MBNL1-AS1, MBNL2, MBNL3, MBOAT1, MBOAT4,
MBOAT7, MBP, MBTD1, MBTPS1, MBTPS2, MC1R, MC4R, MCAM, MCC, MCCC1, MCCC2, MCEE, MCF2L, MCF2L2, MCFD2, MCIDAS, MCL1, MCM10, MCM2, MCM3, MCM3AP, MCM4, MCM5, MCM6, MCM7,
MCM8, MCM8-AS1, MCM9, MCMBP, MCOLN1, MCOLN2, MCPH1, MCPH1-DT, MCRIP2, MCTP1, MCTP2, MCTS1, MCTS2, MCU, MCUB, MCUR1, MDC1, MDGA1, MDH1, MDH1B, MDH2, MDK, MDM2, MDM4, MDN1,
MDP1, MDS2, ME1, MEA1, MEAF6, MEAK7, MECOM, MECP2, MECR, MED1, MED12, MED12L, MED13, MED13L, MED14, MED15, MED16, MED17, MED18, MED19, MED20, MED21, MED22, MED23, MED24,
MED25, MED26, MED27, MED29, MED30, MED31, MED4, MED6, MED7, MED8, MED9, MEF2A, MEF2C, MEF2C-AS1, MEF2D, MEFV, MEGF11, MEGF8, MEGF9, MEIG1, MEIOB, MEIOC, MEIS1, MEIS2, MELTF,
MEMO1, MEMO1P4, MEN1, MEPCE, MERTK, MESD, MESP1, MEST, MET, METAP1, METAP1D, METAP2, Metazoa_SRP, METRN, METRNL, METTL1, METTL13, METTL14, METTL14-DT, METTL15, METTL16, METTL17, METTL18, METTL21A, METTL23,
METTL25, METTL25B, METTL2A, METTL2B, METTL3, METTL5, METTL6, METTL8, METTL9, MEX3B, MEX3C, MFAP1, MFAP3, MFAP4, MFAP5, MFF, MFF-DT, MFHAS1, MFN1, MFN2, MFNG, MFSD1, MFSD11, MFSD12, MFSD2A,
MFSD6, MFSD8, MGA, MGAT1, MGAT2, MGAT3, MGAT4B, MGAT4C, MGAT5, MGAT5B, MGC27382, MGLL, MGME1, MGP, MGRN1, MGST1, MGST3, MIA2, MIA2-AS1, MIA3, MIAT, MIATNB, MIB1, MICA, MICAL2,
MICAL3, MICALL1, MICB, MICOS13, MICU1, MICU2, MID1IP1, MID2, MIDEAS, MIDN, MIEF1, MIEF2, MIEN1, MIER1, MIER2, MIER3, MIF, MIGA1, MIGA2, MIIP, MILIP, MILR1, MIMS1, MIMS2, MINCR,
MINDY1, MINDY2, MINDY2-DT, MINDY3, MINPP1, MIOS, MIPEP, MIPEPP3, MIPOL1, MIR100HG, MIR1193, MIR1203, MIR1206, MIR1238, MIR1243, MIR1249, MIR1251, MIR1255A, MIR128-1, MIR1289-1, MIR1293, MIR1302-3, MIR130AHG, MIR132, MIR133A1HG,
MIR135B, MIR137HG, MIR141, MIR148A, MIR152, MIR153-1, MIR17HG, MIR181A2HG, MIR181B2, MIR191, MIR1915, MIR1915HG, MIR193BHG, MIR200C, MIR200CHG, MIR205HG, MIR2113HG, MIR212, MIR222, MIR22HG, MIR28, MIR3065, MIR3124, MIR3139, MIR3143,
MIR3158-2, MIR3165, MIR3178, MIR3180-4, MIR3180-5, MIR3181, MIR3185, MIR3188, MIR3189, MIR3193, MIR3195, MIR3199-2, MIR31HG, MIR320A, MIR325HG, MIR338, MIR34AHG, MIR361, MIR3613, MIR3617, MIR3621, MIR3649, MIR3659HG, MIR365A, MIR3663,
MIR3664, MIR3665, MIR3684, MIR375, MIR378D2HG, MIR378H, MIR3912, MIR3913-1, MIR3926-2, MIR3928, MIR3929, MIR3945HG, MIR4257, MIR4258, MIR4259, MIR4263, MIR4268, MIR4276, MIR4277, MIR4323, MIR4328, MIR4422HG, MIR4423, MIR4425, MIR4429,
MIR4434, MIR4435-1, MIR4435-2, MIR4435-2HG, MIR4437, MIR4439, MIR4440, MIR4446, MIR4449, MIR4453HG, MIR4456, MIR4458HG, MIR4465, MIR4466, MIR4470, MIR4482, MIR4492, MIR449C, MIR4500HG, MIR4501, MIR4503, MIR4512, MIR4515, MIR4521, MIR4522,
MIR4525, MIR4530, MIR4531, MIR4536-1, MIR4638, MIR4642, MIR4643, MIR4650-1, MIR4659B, MIR4661, MIR4665, MIR4670, MIR4672, MIR4690, MIR4703, MIR4708, MIR4710, MIR4727, MIR4729, MIR4733, MIR4733HG, MIR4754, MIR4755, MIR4756, MIR4757,
MIR4767, MIR4770, MIR4795, MIR4799, MIR4803, MIR491, MIR494, MIR4999, MIR505, MIR5087, MIR5091, MIR5093, MIR5188, MIR5195, MIR5197, MIR545, MIR548AP, MIR548AQ, MIR548AW, MIR548H1, MIR548X2, MIR548Z, MIR550A2, MIR550A3, MIR550B1,
MIR5585, MIR5588, MIR567, MIR5680, MIR5684, MIR5689HG, MIR5695, MIR5696, MIR5698, MIR570, MIR5700, MIR5702, MIR5708, MIR572, MIR5787, MIR583HG, MIR584, MIR587, MIR6068, MIR6070, MIR6075, MIR6080, MIR6089, MIR615, MIR616,
MIR6165, MIR618, MIR623, MIR624, MIR626, MIR635, MIR638, MIR645, MIR657, MIR6736, MIR6737, MIR6782, MIR6790, MIR6815, MIR6821, MIR6839, MIR6853, MIR6888, MIR7-3HG, MIR7155, MIR7156, MIR7157, MIR7159, MIR759, MIR7845,
MIR7854, MIR7973-1, MIR7977, MIR8059, MIR8070, MIR8079, MIR8485, MIR9-1HG, MIR924HG, MIR933, MIR96, MIR99AHG, MIRLET7G, MIRLET7I, MIS12, MIS18A, MIS18BP1, MISFA, MISO1, MISP, MITD1, MITF, MIX23, MKKS, MKLN1,
MKNK1, MKNK2, MKRN1, MKRN2OS, MKRN3, MLEC, MLF1, MLF1-DT, MLF2, MLH1, MLH3, MLKL, MLLT1, MLLT10, MLLT10P2, MLLT11, MLLT3, MLLT6, MLPH, MLX, MLXIP, MMAB, MMACHC, MMP1, MMP13,
MMP14, MMP15, MMP26, MMP7, MMS19, MMS22L, MMUT, MNAT1, MND1, MNMIP1, MNS1, MNT, MOB1A, MOB3A, MOB3B, MOB3C, MOB4, MOCOS, MOGS, MOK, MON1A, MON1B, MORC2, MORC3, MORC4,
MORF4L1, MORF4L2, MORN1, MORN2, MORN4, MORN5, MOSPD1, MOSPD2, MOSPD3, MOV10L1, MPC2, MPDU1, MPDU1-AS1, MPDZ, MPG, MPHOSPH10, MPHOSPH6, MPHOSPH8, MPHOSPH9, MPI, MPIG6B, MPLKIP, MPND, MPP1, MPP2,
MPP3, MPP7, MPPE1, MPRIP, MPST, MPV17, MPV17L2, MPZ, MPZL1, MPZL2, MPZL3, MR1, MRC2, MRE11, MREG, MRFAP1, MRFAP1L1, MRFAP1L2, MRGPRE, MRLN, MRM1, MRM2, MRNIP, MRNIP-DT, MRO,
MROH1, MROH2B, MROH6, MROH8, MRPL1, MRPL10, MRPL11, MRPL12, MRPL13, MRPL16, MRPL17, MRPL18, MRPL20, MRPL22, MRPL24, MRPL27, MRPL28, MRPL3, MRPL30, MRPL32, MRPL33, MRPL34, MRPL35, MRPL36, MRPL37,
MRPL38, MRPL39, MRPL4, MRPL40, MRPL41, MRPL44, MRPL45, MRPL46, MRPL47, MRPL48, MRPL49, MRPL50, MRPL51, MRPL52, MRPL54, MRPL55, MRPL57, MRPL57P3, MRPL58, MRPL9, MRPS10, MRPS11, MRPS12, MRPS14, MRPS15,
MRPS16, MRPS17, MRPS18A, MRPS18B, MRPS18C, MRPS21, MRPS22, MRPS23, MRPS24, MRPS27, MRPS28, MRPS30, MRPS30-DT, MRPS31P5, MRPS33, MRPS35, MRPS6, MRPS7, MRPS9, MRPS9-AS1, MRRF, MRS2, MRTFA, MRTFB, MRTO4,
MS4A13, MS4A15, MS4A5, MS4A6E, MS4A8, MSANTD2, MSANTD2-AS1, MSANTD3, MSANTD4, MSC-AS1, MSH2, MSH3, MSH5, MSH5-SAPCD1, MSI1, MSI2, MSL1, MSL2, MSL3, MSLNL, MSMB, MSMO1, MSMP, MSN, MSRB1,
MSRB3, MST1L, MST1R, MSTO1, MT1E, MT1F, MT1H, MT1X, MT2A, MTA2, MTA3, MTARC1, MTBP, MTCH1, MTCH2, MTCL1, MTCL3, MTCO1P51, MTCO1P54, MTCO3P38, MTDH, MTERF1, MTERF2, MTERF3, MTERF4,
MTF1, MTF2, MTFR1, MTFR1L, MTFR2, MTG2, MTHFD1, MTHFD1L, MTHFD2, MTHFD2L, MTHFR, MTIF2, MTIF3, MTLN, MTM1, MTMR1, MTMR10, MTMR11, MTMR12, MTMR14, MTMR2, MTMR3, MTMR4, MTMR7, MTMR8,
MTMR9, MTNAP1, MTNAP1P1, MTND2P17, MTND2P23, MTND4LP1, MTND4P24, MTND5P20, MTO1, MTOR, MTPN, MTR, MTRES1, MTREX, MTRF1, MTRF1L, MTRFR, MTRR, MTSS1, MTTP, MTURN, MTUS1, MTX2, MTX3, MUC1,
MUC12-AS1, MUC15, MUC20, MUC21, MUC22, MUC3A, MUC4, MUC5B, MUCL1, MUS81, MVB12A, MVB12B, MVD, MVK, MVP, MX2, MXD1, MXD3, MXI1, MXRA8, MYADM, MYB, MYBBP1A, MYBL1, MYBPC1,
MYBPH, MYBPHL, MYC, MYCBP, MYCBP2, MYCBP2-AS1, MYCL, MYD88, MYEOV, MYG1, MYH14, MYH9, MYH9-DT, MYL11, MYL12-AS1, MYL12A, MYL12B, MYL5, MYL6, MYL6B, MYL6B-AS1, MYLIP, MYLK3, MYMX, MYNN,
MYO10, MYO15A, MYO15B, MYO18A, MYO18B, MYO19, MYO1A, MYO1B, MYO1B-AS1, MYO1C, MYO1D, MYO1E, MYO1H, MYO5B, MYO5C, MYO9A, MYO9B, MYOF, MYOM1, MYOM2, MYORG, MYOZ1, MYOZ3, MYSM1, MYT1,
MYT1L, MYT1L-AS1, MYZAP, MZB1, MZF1, MZT1, MZT2A, N4BP1, N4BP2L1, N4BP2L2, NAA15, NAA16, NAA20, NAA25, NAA30, NAA35, NAA38, NAA40, NAA50, NAAA, NAALADL2, NAB1, NAB2, NABP1, NABP2
